Transcription factor: ZNF561 (zinc finger protein 561)
Species: Homo sapiens
Database: ChEA3 tissue library, hematopoietic
Content: genes co-expressed with the factor in samples of this tissue

Co-expressed genes (300):
DUX4L34, RPEL1, CENPUP2, RP1-313L4.4, XXBAC-BPG32J3.20, SPANXC, TRBJ2-6, FABP5P3, RP11-259P15.4, PKMP3, TRBJ2-7, SRBD1, ZNF812P, XXBAC-BPG13B8.11, IGHJ6, GNG5B, AC138744.2, TMEM121, BRD8, RP11-180P8.4, NUDT9, ABHD18, RAD17P2, PCDHA10, GM2AP1,
RPL7L1P11, GLT6D1, ACMSD, NRDE2, OR11H1, DDN, C16orf78, RP11-286N22.8, RPS3AP24, OR7E31P, AC092664.1, RNF207, DDHD1, ITIH5, PKD1L2, ZBTB8B, FAM228B, GLS, DADB-127H9.10, SYTL2, THSD4, HNMT, SSTR2, TLCD2, MYORG,
RP11-551L14.4, RP11-730A19.5, KLC3, RALB, ZNF304, NUGGC, ZNF791, EVI5, STOML1, SAG, ADGRE2, EFCAB3, RPL3L, RPAP2, KCNJ6, NCK1, PGBD5, RP11-111M22.2, QRSL1P2, BMPR1A, CTD-2583A14.9, GP2, AL354822.1, RNF157, CACNA1A,
OPN1SW, MRPS5, ERBB2, ADAMTS4, CDHR4, AKR1B15, ZNF471, RP11-259P15.3, PRKAG1, DOC2A, ALDH7A1, RAP1A, NDUFV3, IQCC, NR1I3, ZNF483, CHST6, TICRR, OPHN1, KB-1980E6.2, ZNF677, CP, PCDHA4, ZNF519, RBM7,
SLC27A5, TSPAN10, FSD2, IGHVII-30-43, CNDP1, CYP4F11, NOPCHAP1, DUX4L46, TOP3A, C4orf36, COL11A2, SLC60A2, MOCS3, SERPINA10, FXYD2, AC073065.3, ZNF571, BEAN1, DRAXIN, TOGARAM1, RAPGEF5, AICDA, CBX3P8, PABPC1L2A, CSPG4P12,
GTF2IRD2, DACT3, ADAMTSL3, MIPOL1, AC156455.2, ZFR2, ZNF383, HCAR1, C2orf81, INTU, SHISAL2A, RP11-467L13.4, DNAH3, CCDC198, FZD10, AK7, AS3MT, GSDMA, RP11-536C10.3, LTO1, FGF13, CYP2B6, SMIM12P1, AL049794.1, PNMA8A,
KCNG1, PAH, WDR97, UNC80, RAB11FIP4, CDC14A, CA5A, CHST12, AL023806.1, TFAP4, C1orf167, NNAT, ABAT, RSPH3, UTP15, USP44, BCAS4, HMGN2P46, OPRD1, PLPP2, FBXO27, ZNF554, ATCAY, COLEC12, DOCK7,
CYB5R4, GPN2, GPATCH2, PLEKHA1, KCNG4, KCNE4, MED18, MALT1, PDE6A, PTPN3, AMN1, PLEKHD1, GNRHR2, LASP1NB, UVSSA, STRIP2, CMC2, HAMP, POLR3A, ZNF382, NME7, FRK, STAP2, OR4K16P, RDH16,
DENND2A, CCDC158, CCDC90B, HERC2P8, RP11-492I2.1, IDNK, METTL2B, CYP2B7P, CHST5, SUMF1, AARD, CHRNA5, MPV17L, HERC2P5, SLC25A53, CALHM5, DSG3, IDO2, SRRM4, ADGRG2, TFPI, VGLL3, EFCAB14P1, CFAP299, RP3-508D13.1,
INTS4, SPACA3, ZNF713, CATSPERG, MARVELD3, LRRC57, PDP2, GHR, PHLPP1, CCDC142, TUBG1P, ACSM2B, KLHL33, SBK1, DNAH7, SLC19A3, CDH13, HMGB1P8, KCNH6, PGA4, ARHGAP28, SCN3B, MPLKIP, CYP3A5, ABCA9,
CASP14, AC025335.1, RGSL1, IYD, TYRO3, ZNF486, KIAA1328, FGF1, DLEC1, OLA1P3, PEX26, SCD5, CYP46A1, GPR85, MYO15A, ADGRF1, HERPUD2, KIR3DX1, ARSK, ZNF793, PKNOX1, WNT9B, ADGRD2, STK3, HYAL4,
PPARG, SLC34A2, DDX25, SLC1A6, CDC20B, P2RX5-TAX1BP3, MOBP, GEMIN6, PLD5, HMGB1P25, FITM2, FBXO24, DCP1A, F2RL3, NALCN, CHAF1B, RIMS2, TRMT9B, SYNPR, GTF2H5, G6PC2, PCDHB1, DAPK2, TRIM73, RP5-1063M23.3
